Organism: Homo sapiens
Source: Harmonizome dataset GeneSigDB Published Gene Signatures
Set type: PubMedID
Association: gene-PubMedID associations by PubMedID of publication reporting gene signature
Measurement: association by data aggregation

Genes (38):
CAD, CCNC, CCNE1, CCT4, CCT7, CDKN3, CKS2, CSE1L, CTSC, DDOST, DDX11, FKBP1A, GABRD, GGH, HMMR, ITPR3, KYNU, MAD2L1, MCM4, MYBL2, PCMT1, PFKP, PPP1CB, PPP1R12A, PPP2R5C,
PTDSS1, SF3B4, SLC25A1, SLC3A2, TFDP1, TIMP1, TRAF3, TROAP, TXNRD1, UBE2A, USP13, YWHAZ, YY1

Set: 15598354-SuppTable7a
Study: PMID:15598354
Link: http://genesigdb.org/genesigdb/signaturedetail.jsp?signatureId=15598354-SuppTable7a
